Organism: Canis lupus familiaris
Source: Gene Ontology annotations
Aspect: biological process
Evidence codes: IEA electronic annotation

Genes annotated directly (2):
- MAFB (MAF bZIP transcription factor B): involved in, IEA
- HOXA1 (homeobox A1): involved in, IEA

GO term: abducens nerve formation
The process that gives rise to the abducens nerve. This process pertains to the initial formation of a structure from unspecified parts. The motor function of the abducens nerve is to contract the lateral rectus which results in abduction of the eye.
Identifier: GO:0021599
Parent terms: is a cranial nerve formation; part of abducens nerve morphogenesis
